Phenotype: decreased cardiac muscle contractility
Species: Rattus norvegicus
Database: Rat Genome Database, Mammalian Phenotype annotations
Description: inability or reduced ability of the heart muscle to shorten or to develop increased tension, often measured by dP/dT max, fractional shortening (FS), velocity of circumferential fiber shortening (Vcfc), peak of aortic outflow velocity (PAV), and ventricular ejection fraction volume
Identifier: MP:0005140
Synonyms: decreased cardiac muscle contraction; impaired cardiac contractility; impaired cardiac muscle contractility; reduced cardiac contractility; reduced cardiac muscle contractility
Parent terms: is a impaired muscle contractility; is a abnormal cardiac muscle contractility
Child terms with annotated genes: decreased heart ventricle muscle contractility (2)

Genes whose perturbation gives this phenotype (2):
- Ubd (ubiquitin like modifier D): PMID:29438664
- Gla (galactosidase, alpha): PMID:29979634

Further genes annotated to more specific terms (2):
- Il36rn (interleukin 36 receptor antagonist)
- Sh2b3 (SH2B adaptor protein 3)
